anauxetic dysplasia 2
Rattus norvegicus, Alliance of Genome Resources disease annotations

A spondyloepimetaphyseal dysplasia that is has material basis in homozygous or compound heterozygous mutation in the POP1 gene on chromosome 8q22.

Identifier: DOID:0080962
Synonyms: ANXD2; POP1-RELATED CONDITION
Parent terms: is a autosomal recessive disease; is a anauxetic dysplasia
Evidence codes: IEA electronic annotation

Associated genes (1):
- Pop1 (POP1 ribonuclease P/MRP subunit): implicated via orthology, IEA based on POP1 (Hsa)
